# positive regulation of constitutive secretory pathway

Organism: Homo sapiens
Source: Gene Ontology annotations
Aspect: biological process
Evidence codes: IMP mutant phenotype

Any process that activates or increases the frequency, rate or extent of constitutive secretory pathway.

Genes annotated directly (1):
- RAB27A (RAB27A, member RAS oncogene family): involved in, IMP (occurs in endothelial cell of umbilical vein) PMID:22899725

Identifier: GO:1903435
Synonyms: up regulation of constitutive secretory pathway; up-regulation of constitutive secretory pathway; upregulation of constitutive secretory pathway
Parent terms: is a positive regulation of exocytosis; is a regulation of constitutive secretory pathway
Regulates: positively regulates constitutive secretory pathway
